Organism: Xenopus laevis
Source: Gene Ontology annotations
Aspect: biological process
Evidence codes: IDA direct assay; ISS sequence or structural similarity

Genes annotated directly (2):
- drg1.L (developmentally regulated GTP binding protein 1 L homeolog): acts upstream of or within, IDA PMID:28855639
- znf207.S (zinc finger protein 207 S homeolog): acts upstream of or within, IDA PMID:26388440

Genes annotated directly: acts upstream of or within, ISS (4):
plk1.S, spef1.S, tppp3.L, spast.S

Further genes annotated to more specific terms (25):
ccdc39.L, cfap44.L, cfap46.L, clxn.S, daw1.S, dclk1.S, dcx.L, dcx.S, dnaaf10.L, dnaaf11.L, dnaaf19.L, dnaaf2.L, dnaaf3.L, dnaaf6.L, dnaaf8.L, dnah12.L, dnah3.S, drc1.L, drc2.S, odad3.L, odad4.L, pierce1.S, rsph9.L, tpx2.L, zmynd10.L

GO term: microtubule bundle formation
A process that results in a parallel arrangement of microtubules.
Identifier: GO:0001578
Synonyms: microtubule bundling
Parent terms: is a microtubule cytoskeleton organization
Child terms with annotated genes: axoneme assembly (26)
